Organism: Homo sapiens
Source: Comparative Toxicogenomics Database

Therapeutic target genes (4):
- ACHE (acetylcholinesterase (Yt blood group)): PMID 27083141
- ADRB2 (adrenoceptor beta 2): PMID 190674, 7902979, 8102213, 9151294
- REL (REL proto-oncogene, NF-kB subunit): PMID 31481676
- TRH (thyrotropin releasing hormone): PMID 103733, 416961

Marker or mechanism genes (8):
- ADORA2A (adenosine A2a receptor): PMID 16780890
- ADRB2 (adrenoceptor beta 2): PMID 190674, 7902979, 8102213, 9151294
- ATP7A (ATPase copper transporting alpha): PMID 22815746
- CHRM4 (cholinergic receptor muscarinic 4): PMID 9920179
- CYP2D6 (cytochrome P450 family 2 subfamily D member 6 (gene/pseudogene)): PMID 15570195
- HTR1A (5-hydroxytryptamine receptor 1A): PMID 11070179
- SCN8A (sodium voltage-gated channel alpha subunit 8): PMID 19261867
- TRH (thyrotropin releasing hormone): PMID 103733, 416961

Disease: Tremor
Identifier: MESH:D014202
